Organism: Homo sapiens
Source: Harmonizome dataset HMDB Metabolites of Enzymes
Set type: metabolite
Association: protein-metabolite associations by manual literature curation
Measurement: association by literature curation

Genes (34):
APOA4, MOGAT1, APOB, CETP, MTTP, APOE, MOGAT2, CPT1A, LIPG, LPL, DGAT1, P4HB, CES1, SLC27A1, APOA1, PNLIPRP1, CEL, CPT2, APOC3, APOA5, LIPC, DGAT2, PNPLA3, CD36, MGLL,
PNPLA4, LIPF, PNLIP, PLB1, PNLIPRP2, MOGAT3, CPT1B, LIPE, LIPA

Gene set: TG(22:1(13Z)/22:5(4Z,7Z,10Z,13Z,16Z)/22:5(4Z,7Z,10Z,13Z,16Z))
Link: http://www.hmdb.ca/metabolites/HMDB51791
